# DUXA (double homeobox A)

Organism: Homo sapiens
Source: ChEA3 tissue library, prostate
Content: genes co-expressed with the factor in samples of this tissue

Co-expressed genes (300):
RP11-385M4.3, CH507-42P11.1, MTND6P2, ZNF736P8Y, AC097533.1, EIF1AXP2, RPL21P12, RP11-1094M14.7, RSL24D1P1, IL6STP1, KRT18P64, TUBBP2, RHOQP2, PNRC2P1, SPDYE22P, RP11-1217F2.9, FTH1P21, RPL7AP14, PAICSP4, RPL37P2, RP1-102E24.1, U91328.2, KRT18P62, CD300LF, RP11-302B13.5,
AC115617.2, AQP4, TPMTP1, RETN, SLC25A52, MTND4LP30, FTLP3, FSD2, NPM1P14, RP11-1099M24.7, TASL, SERBP1P1, NEK8, ABC13-47656900H15.1, C10orf62, AL590762.11, ERLN, CTC-441N14.4, RP11-403B2.3, FCGR2A, ANKK1, AC037459.4, RP11-20I23.3, LGALS2, HINT3,
CELP, NPAS4, ITGB1BP2, IGHEP2, RP5-875O13.7, TBC1D27P, PRSS55, SLC51B, KRT89P, ELL2P1, AC010522.1, RAD51L3-RFFL, RPL3P7, ABHD13, HBZ, HLA-DOB, RP11-638I8.1, RP11-524L6.2, RP11-473P24.2, SALL4P7, RP11-157G21.2, RP11-249L21.4, C11orf21, RP11-570P14.1, RIPK3,
LILRB2, FCER2, RP11-231C18.3, CCDC134, CH17-125A10.1, CCNL1, NDUFS7, NOX4, HES7, RP11-514O12.4, CPA1, AC009065.1, ZNF99, MED28P7, GPR12, AC006449.1, AC006449.2, GOLGA6L1, AC007875.2, CTC1, RHBDL3, RBMX, FKBP1C, AC091493.1, PHKA1P1,
CYP2D7, TRO, SALL3, CSKMT, RP1-317E23.6, KY, RP11-701H24.9, CTD-2192J16.24, SCAND3, CHMP4BP1, TMEM107, SLC5A10, ZAN, RP11-345J4.3, SLC38A6, BLTP3A, NPM1P34, AC009487.6, AP000866.1, ZNF75BP, POM121B, RSPH4A, MYO1A, RPL7P9, MAGED4,
ENO1P4, CLDN9, RABGGTB, AC007969.5, MTMR7, CCR10, VDAC1P10, NOP58, RP11-266I3.1, AL161905.1, ENSAP2, EEF1A1P14, RP11-438J1.1, TAF1D, ZNF853, MGAT3, MIGA1, CYP4F22, SNHG32, SH3BGR, UBE2V1P2, RP11-235E17.2, GOLGA6L17P, NOP56, RSPH1,
AC009302.2, HSD11B1, SERINC4, UBAP2, IL4I1, ZNF75A, ITGB7, CTD-3092A11.1, RERG, UST, ZNF696, SSR4P1, ZNF517, KDM2B, KLF15, PRELID3A, TBXA2R, WBP1L, FCGBP, RP11-444E17.6, RP11-925D8.3, PMS2P10, RP13-39P12.2, ITGA2B, CH507-9B2.1,
SHLD2P3, CLIC4P1, CEP170P1, ZGPAT, ZNF69, RP11-1223D19.2, CCDC62, ARHGEF37, RP11-15H20.8, RLIMP1, ENO1P1, RP11-805L22.2, CTC-281F24.5, SKIDA1, SETDB2, WAS, SLC25A41, TMC5, SNHG33, NPY6RP, TEF, SPATC1L, LILRB3, CDC5L, FOXO3B,
MRC1, SLC7A5P2, UBE4B, TBX6, RP11-562I5.1, RP11-34P1.1, TBL1Y, DKC1, RP4-575N6.2, RGSL1, ZNF778, EIF5AP2, JKAMP, KRT8P46, AL021546.6, GNPTAB, XKR7, AKAP7, AP5B1, TBCC, PTPRU, GNL3, CELSR1, RP11-791G16.2, CTD-2410N18.5,
RP11-864N7.2, IL34, SACK1F, RP11-347C12.3, RPL29P25, RP11-425L10.1, FEM1B, ART5, RP11-288C17.1, CHRNB4, SPON1, ZNF740, MNT, CCAR1, NACAD, CTB-102L5.4, GPR173, AIRIM, CH17-296N19.1, SPATA21, PMS2P4, RPL23A, C14orf132, ABC14-864958H18.2, PCDHB10,
ZNF597, AC074141.1, TENT4A, CTD-3088G3.8, ARHGAP42P5, GAS7, PIGY, RGN, POU5F1, NR6A1, FBXO31, CYP2B6, DAND5, NICN1, GCM1, GPR132, RUNDC3A, PNLIP, EIF4A2, CDS2, ABLIM2, IQCK, TG, ZNF486, AMH,
MAN1A1, SLC22A11, EHD2, JAML, ARHGAP42P4, APOBEC3F, SIRPB1, GDF7, RANBP1, C16orf89, EXOSC1, TCP11L1, GRAMD2A, EEF1A1P24, EFCAB5, TMEM191B, ELAC1, PHOSPHO1, DOCK2, RAC1P2, PDC, ARHGAP23, RPS10-NUDT3, RP11-248C1.3, CTD-3148I10.9
